NSG1 (Saccharomyces cerevisiae): relations recorded in curated interaction databases

NSG1 interacts with ALG1 (BioGRID) [PMID 16093310]; ALG5 (BioGRID) [PMID 16093310]; GAS2 (BioGRID) [PMID 16093310]; HMG1 (BioGRID) [PMID 16093310]; HMG2 (IntAct/BioGRID) [PMID 16270032, 18467557, 23306196]; PRM1 (BioGRID) [PMID 16093310]; SSA1 (BioGRID) [PMID 22940862]; SSA2 (IntAct) [PMID 16429126].